# HNF4A (hepatocyte nuclear factor 4 alpha) (part 7 of 8)

Organism: Homo sapiens
Source: GTRD 20.06
Method: at least one ChIP-seq meta-cluster of the factor in the promoter, -1000 to +100 bp from the transcription start site

Bound genes, continued:
PPP4R3B-DT, PPP4R4, PPP5C, PPP5D1P, PPP6C, PPP6R1, PPP6R2, PPP6R3, PPRC1, PPT1, PPT2, PPT2-EGFL8, PPTC7, PPWD1, PQBP1, PRAC2, PRADC1, PRAF2, PRAG1, PRAME, PRAME-AS, PRANCR, PRAP1, PRC1, PRCC,
PRCD, PRCP, PRDM1, PRDM10, PRDM10-DT, PRDM11, PRDM14, PRDM15, PRDM16, PRDM16-DT, PRDM2, PRDM4, PRDM5, PRDM6, PRDM6-AS1, PRDM8, PRDM9, PRDX1, PRDX2, PRDX3, PRDX4, PRDX5, PRDX6, PREB, PRECSIT,
PRELID1, PRELID1P7, PRELID2, PRELID3A, PRELID3B, PRELID3BP5, PREP, PREPL, PREX1, PRF1, PRG4, PRH1, PRH1-PRR4, PRH2, PRICKLE1, PRICKLE3, PRIM1, PRIM2, PRIMPOL, PRKAA1, PRKAA2, PRKAB1, PRKAB1-AS1, PRKAB2, PRKACA,
PRKACB, PRKAG1, PRKAG2, PRKAG2-AS2, PRKAR1A, PRKAR1B, PRKAR1B-AS1, PRKAR2A, PRKAR2A-AS1, PRKCA, PRKCD, PRKCE, PRKCG, PRKCH, PRKCH-AS1, PRKCI, PRKCSH, PRKCZ, PRKCZ-DT, PRKD2, PRKD3, PRKD3-DT, PRKDC, PRKG1-AS1, PRKG2,
PRKG2-AS1, PRKN, PRKRA, PRKRIP1, PRKX, PRLR, PRM2, PRM3, PRMT1, PRMT2, PRMT2IP, PRMT3, PRMT5, PRMT5-DT, PRMT6, PRMT7, PRMT8, PRMT9, PRND, PRNP, PRO1804, PROC, PROCA1, PROCR, PRODH2,
PRODHLP, PROK1, PROM1, PROM2, PRORP, PRORSD1P, PROS1, PROSER1, PROSER2, PROSER2-AS1, PROSER3, PROX1, PROX1-AS1, PROX2, PROZ, PRP4K, PRPF18, PRPF19, PRPF3, PRPF31, PRPF38A, PRPF38B, PRPF39, PRPF39-DT, PRPF4,
PRPF40A, PRPF40B, PRPF6, PRPF8, PRPH, PRPS1, PRPSAP1, PRPSAP2, PRR11, PRR13, PRR14, PRR14L, PRR15, PRR15L, PRR18, PRR23B, PRR27, PRR29, PRR29-AS1, PRR3, PRR36, PRR4, PRR5, PRR5-ARHGAP8, PRR5L,
PRR7, PRRC1, PRRC2A, PRRC2B, PRRC2C, PRRG1, PRRG2, PRRG4, PRRT1, PRRT1B, PRRT2, PRRT3, PRRT3-AS1, PRSS1, PRSS12, PRSS16, PRSS2, PRSS21, PRSS22, PRSS23, PRSS27, PRSS3, PRSS30P, PRSS35, PRSS36,
PRSS3P1, PRSS48, PRSS51, PRSS56, PRSS8, PRTFDC1, PRTG, PRUNE1, PRUNE2, PRX, PRXL2A, PRXL2B, PRXL2C, PSAP, PSAPL1, PSAT1, PSCA, PSD, PSD2-AS1, PSD3, PSD4, PSEN1, PSEN2, PSENEN, PSG11,
PSG4, PSG8, PSG9, PSKH1, PSMA1, PSMA2, PSMA2P3, PSMA3, PSMA3-AS1, PSMA4, PSMA5, PSMA6, PSMA7, PSMB1, PSMB10, PSMB2, PSMB3, PSMB4, PSMB5, PSMB6, PSMB7, PSMB8, PSMB9, PSMC1, PSMC2,
PSMC3, PSMC3IP, PSMC4, PSMC5, PSMC6, PSMD1, PSMD10, PSMD11, PSMD12, PSMD13, PSMD14, PSMD14-DT, PSMD2, PSMD3, PSMD4, PSMD5, PSMD6, PSMD7, PSMD7-DT, PSMD8, PSMD9, PSME1, PSME2, PSME2P3, PSME3,
PSME3IP1, PSME4, PSMF1, PSMG1, PSMG2, PSMG3, PSMG3-AS1, PSMG4, PSORS1C1, PSPH, PSRC1, PSTK, PSTPIP1, PSTPIP2, PTAFR, PTAR1, PTBP1, PTBP2, PTBP3, PTCD1, PTCD2, PTCD3, PTCH1, PTCH2, PTDSS1,
PTDSS2, PTEN, PTER, PTGDR2, PTGDS, PTGER4, PTGES2, PTGES2-DT, PTGES3, PTGES3L, PTGES3L-AARSD1, PTGFR, PTGFRN, PTGIR, PTGR1, PTGR2, PTGR3, PTGS2, PTH1R, PTHLH, PTK2, PTK2B, PTK6, PTK7, PTMA,
PTMS, PTOV1, PTOV1-AS1, PTP4A1, PTP4A2, PTP4A3, PTPA, PTPDC1, PTPMT1, PTPN1, PTPN11, PTPN12, PTPN13, PTPN14, PTPN18, PTPN2, PTPN20, PTPN21, PTPN23, PTPN23-DT, PTPN3, PTPN4, PTPN6, PTPN9, PTPRA,
PTPRB, PTPRD, PTPRD-AS1, PTPRD-DT, PTPRE, PTPRF, PTPRG, PTPRG-AS1, PTPRH, PTPRJ, PTPRK, PTPRM, PTPRN, PTPRN2, PTPRO, PTPRR, PTPRS, PTPRU, PTPRZ1, PTRH1, PTRH2, PTRHD1, PTS, PTTG1, PTTG1IP,
PUDP, PUF60, PUM1, PUM2, PUM3, PURA, PURB, PURG, PURPL, PUS1, PUS10, PUS3, PUS7, PUS7L, PUSL1, PVALB, PVR, PVRIG, PVT1, PWP1, PWWP2A, PWWP2B, PWWP3A, PXDC1, PXK,
PXMP2, PXN, PXN-AS1, PXT1, PXYLP1, PYCARD-AS1, PYCR1, PYCR2, PYCR3, PYDC2, PYGB, PYGL, PYGM, PYGO2, PYM1, PYROXD1, PYROXD2, PYURF, PYY, QARS1, QDPR, QKI, QNG1, QPCT, QPCTL,
QPRT, QRFP, QRICH1, QRSL1, QSER1, QSOX1, QSOX2, QTGAL, QTMAN, QTRT1, QTRT1P1, QTRT2, R3HCC1, R3HCC1L, R3HDM1, R3HDM2, R3HDM2-DT, R3HDM4, R3HDML, R3HDML-AS1, RAB10, RAB11A, RAB11B, RAB11B-AS1, RAB11FIP1,
RAB11FIP2, RAB11FIP3, RAB11FIP4, RAB11FIP5, RAB12, RAB13, RAB14, RAB15, RAB17, RAB17-DT, RAB18, RAB19, RAB1A, RAB1B, RAB20, RAB21, RAB22A, RAB23, RAB24, RAB25, RAB26, RAB27A, RAB27B, RAB28, RAB29,
RAB2A, RAB2B, RAB30, RAB30-DT, RAB31, RAB32, RAB33B, RAB33B-AS1, RAB34, RAB35, RAB35-AS1, RAB36, RAB37, RAB38, RAB39A, RAB3A, RAB3C, RAB3D, RAB3GAP1, RAB3GAP2, RAB3IL1, RAB3IP, RAB3IP-DT, RAB40B, RAB40C,
RAB42, RAB43, RAB4A, RAB4A-AS1, RAB4B, RAB5A, RAB5B, RAB5C, RAB5IF, RAB6A, RAB7A, RAB7B, RAB8A, RAB8B, RAB9A, RABAC1, RABEP1, RABEP2, RABEPK, RABGAP1, RABGAP1L, RABGAP1L-AS1, RABGAP1L-DT, RABGEF1, RABGGTA,
RABGGTB, RABIF, RABL2A, RABL2B, RABL3, RABL6, RAC1, RAC3, RACGAP1, RACK1, RAD1, RAD17, RAD18, RAD21, RAD21-AS1, RAD21L1, RAD23A, RAD23B, RAD23BP1, RAD50, RAD51, RAD51-AS1, RAD51AP1, RAD51AP2, RAD51B,
RAD51C, RAD51D, RAD52, RAD54L, RAD9A, RAD9B, RADIL, RADX, RAE1, RAET1E, RAET1E-AS1, RAET1K, RAET1L, RAF1, RAG1, RAG2, RAI1, RAI14, RALA, RALB, RALBP1, RALGAPA1, RALGAPA1P1, RALGAPA2, RALGAPB,
RALGDS, RALGPS1, RALGPS2, RALY, RALYL, RAMAC, RAMP1, RAMP2, RAN, RANBP1, RANBP10, RANBP17, RANBP2, RANBP3, RANBP3-DT, RANBP6, RANBP9, RANGAP1, RANGRF, RAP1A, RAP1B, RAP1GAP, RAP1GAP2, RAP1GAP2-AS1, RAP1GDS1,
RAP2A, RAP2B, RAP2C, RAP2C-AS1, RAPGEF1, RAPGEF2, RAPGEF3, RAPGEF5, RAPGEF6, RAPGEFL1, RAPH1, RAPSN, RARA, RARA-AS1, RARB, RARG, RARRES1, RARRES2, RARS1, RARS2, RASA1, RASA2, RASA3, RASA4, RASA4B,
RASAL1, RASAL2, RASAL2-AS1, RASAL3, RASD1, RASEF, RASGEF1A, RASGEF1B, RASGEF1C, RASGRF1, RASGRF2, RASGRP1, RASGRP2, RASGRP3, RASGRP4, RASIP1, RASL10B, RASL11A, RASL11B, RASSF1, RASSF1-AS1, RASSF10, RASSF2, RASSF3, RASSF3-AS1,
RASSF4, RASSF5, RASSF6, RASSF7, RASSF8, RASSF8-AS1, RASSF9, RAVER1, RAVER2, RB1, RB1-DT, RB1CC1, RBAK, RBAK-RBAKDN, RBBP4, RBBP5, RBBP6, RBBP7, RBBP8, RBBP8NL, RBBP8P1, RBBP9, RBCK1, RBFA, RBFOX1,
RBFOX2, RBFOX3, RBIS, RBISP4, RBKS, RBL1, RBL2, RBM10, RBM11P1, RBM12, RBM12B, RBM12B-DT, RBM14, RBM14-RBM4, RBM15, RBM15-AS1, RBM15B, RBM17, RBM18, RBM19, RBM20, RBM22, RBM23, RBM24, RBM25,
RBM26, RBM26-AS1, RBM27, RBM27-POU4F3, RBM28, RBM3, RBM33, RBM33-DT, RBM34, RBM38, RBM39, RBM4, RBM41, RBM42, RBM43, RBM45, RBM47, RBM48, RBM4B, RBM5, RBM6, RBM7, RBM8A, RBMS1, RBMS2,
RBMS3, RBMS3-AS3, RBMX, RBMX2, RBMX2P1, RBMXL1, RBP1, RBP2, RBP4, RBP5, RBP7, RBPJ, RBPJL, RBPMS, RBPMS-AS1, RBSN, RBX1, RC3H1, RC3H1-DT, RC3H2, RCAN1, RCAN3, RCBTB1, RCBTB2, RCC1,
RCC1L, RCC2, RCC2-AS1, RCCD1, RCE1, RCHY1, RCL1, RCN1, RCN2, RCOR1, RCOR2, RCOR3, RCVRN, RDH10, RDH10-AS1, RDH11, RDH12, RDH13, RDH14, RDH16, RDH5, RDM1, RDM1P5, RDX, REC114,
REC8, RECK, RECQL, RECQL4, RECQL5, REEP1, REEP2, REEP3, REEP4, REEP5, REEP6, REG1A, REG4, REL, REL-DT, RELA, RELB, RELCH, RELL1, RELL2, RELN, RELT, REM2, REN, REP15,
REPIN1, REPIN1-AS1, REPS1, RER1, RERE, RERG, RERGL, RESF1, RESP18, REST, RETNLB, RETREG1, RETREG1-AS1, RETREG2, RETREG3, RETSAT, REV1, REV3L, REX1BD, REXO1, REXO2, REXO4, REXO5, RF02164, RFC1,
RFC2, RFC3, RFC4, RFC5, RFESD, RFFL, RFK, RFNG, RFPL2, RFT1, RFTN1, RFWD3, RFX1, RFX2, RFX2-AS1, RFX3, RFX4, RFX5, RFX6, RFX7, RFXANK, RFXAP, RGCC, RGL1, RGL2,
RGL3, RGL4, RGMA, RGMB, RGMB-AS1, RGN, RGP1, RGPD8, RGR, RGS10, RGS12, RGS14, RGS16, RGS19, RGS2, RGS20, RGS22, RGS3, RGS4, RGS5, RGS6, RGS7, RGS9, RGS9BP, RGSL1,
RHBDD1, RHBDD2, RHBDD3, RHBDF1, RHBDF2, RHBDL1, RHBG, RHCE, RHEB, RHEBL1, RHEX, RHNO1, RHOA, RHOB, RHOBTB1, RHOBTB2, RHOBTB2-AS1, RHOBTB3, RHOC, RHOD, RHOF, RHOG, RHOH, RHOQ, RHOQ-AS1,
RHOT1, RHOT2, RHOV, RHPN1, RHPN1-AS1, RHPN2, RIC1, RIC8A, RIC8B, RICTOR, RIDA, RIDAP1, RIF1, RIGI, RIIAD1, RILP, RILPL1, RILPL2, RIMBP2, RIMKLA, RIMKLB, RIMOC1, RIMS1, RIMS3, RIN1,
RIN2, RIN3, RING1, RINL, RINT1, RIOK1, RIOK2, RIOK3, RIOX1, RIOX2, RIPK1, RIPK2, RIPK3, RIPK4, RIPOR1, RIPOR2, RIPOR3, RIPOR3-AS1, RIT1, RITA1, RLF, RLIG1, RLIM, RMC1, RMDN1,
RMDN2, RMDN3, RMI1, RMI2, RMND1, RMND5A, RMND5B, RMP24, RMP64, RMRP, RMST, RN7SK, RN7SKP114, RN7SKP117, RN7SKP119, RN7SKP130, RN7SKP134, RN7SKP152, RN7SKP175, RN7SKP179, RN7SKP192, RN7SKP193, RN7SKP213, RN7SKP235, RN7SKP241,
RN7SKP258, RN7SKP283, RN7SKP66, RN7SKP8, RN7SKP92, RN7SL1, RN7SL108P, RN7SL116P, RN7SL134P, RN7SL141P, RN7SL144P, RN7SL145P, RN7SL165P, RN7SL176P, RN7SL181P, RN7SL198P, RN7SL2, RN7SL208P, RN7SL209P, RN7SL211P, RN7SL213P, RN7SL244P, RN7SL258P, RN7SL260P, RN7SL268P,
RN7SL28P, RN7SL297P, RN7SL3, RN7SL30P, RN7SL310P, RN7SL326P, RN7SL346P, RN7SL353P, RN7SL363P, RN7SL364P, RN7SL369P, RN7SL380P, RN7SL382P, RN7SL391P, RN7SL429P, RN7SL435P, RN7SL444P, RN7SL454P, RN7SL473P, RN7SL479P, RN7SL492P, RN7SL494P, RN7SL513P, RN7SL521P, RN7SL525P,
RN7SL536P, RN7SL570P, RN7SL574P, RN7SL600P, RN7SL615P, RN7SL621P, RN7SL635P, RN7SL636P, RN7SL644P, RN7SL648P, RN7SL653P, RN7SL678P, RN7SL681P, RN7SL684P, RN7SL688P, RN7SL68P, RN7SL698P, RN7SL69P, RN7SL704P, RN7SL736P, RN7SL741P, RN7SL750P, RN7SL774P, RN7SL784P, RN7SL813P,
RN7SL832P, RN7SL837P, RN7SL838P, RN7SL842P, RN7SL862P, RN7SL865P, RNA5-8SP4, RNA5SP113, RNA5SP115, RNA5SP122, RNA5SP146, RNA5SP155, RNA5SP158, RNA5SP165, RNA5SP18, RNA5SP182, RNA5SP19, RNA5SP21, RNA5SP219, RNA5SP22, RNA5SP221, RNA5SP237, RNA5SP250, RNA5SP257, RNA5SP260,
RNA5SP27, RNA5SP282, RNA5SP283, RNA5SP296, RNA5SP304, RNA5SP324, RNA5SP329, RNA5SP333, RNA5SP334, RNA5SP346, RNA5SP353, RNA5SP360, RNA5SP368, RNA5SP37, RNA5SP372, RNA5SP373, RNA5SP382, RNA5SP397, RNA5SP40, RNA5SP429, RNA5SP432, RNA5SP44, RNA5SP440, RNA5SP441, RNA5SP448,
RNA5SP45, RNA5SP456, RNA5SP463, RNA5SP477, RNA5SP486, RNA5SP490, RNA5SP491, RNA5SP493, RNA5SP527, RNA5SP531, RNA5SP56, RNA5SP60, RNA5SP65, RNA5SP72, RNA5SP76, RNA5SP82, RNA5SP84, RNA5SP89, RNASE1, RNASE11, RNASE2, RNASE4, RNASE8, RNASEH1, RNASEH1-DT,
RNASEH2B, RNASEH2C, RNASEK, RNASEK-C17orf49, RNASEL, RNASET2, RND1, RND2, RND3, RNF10, RNF103, RNF103-CHMP3, RNF11, RNF111, RNF113A, RNF114, RNF115, RNF121, RNF122, RNF123, RNF125, RNF126, RNF128, RNF13, RNF130,
RNF135, RNF138, RNF138P2, RNF139, RNF139-DT, RNF14, RNF141, RNF144A, RNF144B, RNF145, RNF146, RNF149, RNF150, RNF152, RNF157, RNF157-AS1, RNF166, RNF167, RNF168, RNF169, RNF170, RNF180, RNF181, RNF183, RNF185,
RNF186, RNF187, RNF19A, RNF19B, RNF2, RNF20, RNF207, RNF208, RNF212, RNF212B, RNF213, RNF213-AS1, RNF214, RNF215, RNF216, RNF216P1, RNF217, RNF220, RNF222, RNF223, RNF224, RNF225, RNF227, RNF24, RNF26,
RNF31, RNF32, RNF32-DT, RNF34, RNF38, RNF39, RNF4, RNF40, RNF41, RNF43, RNF44, RNF5, RNF6, RNF7, RNF8, RNFT1, RNFT1-DT, RNFT2, RNGTT, RNH1, RNMT, RNPC3, RNPC3-DT, RNPEP, RNPEPL1,
RNPS1, RNU1-1, RNU1-103P, RNU1-104P, RNU1-108P, RNU1-134P, RNU1-2, RNU1-23P, RNU1-24P, RNU1-38P, RNU1-47P, RNU1-52P, RNU1-7P, RNU1-88P, RNU1-8P, RNU1-93P, RNU11, RNU12, RNU2-10P, RNU2-17P, RNU2-2, RNU2-33P, RNU2-37P, RNU2-4P, RNU2-63P,
RNU2-7P, RNU4-1, RNU4-2, RNU4-30P, RNU4-37P, RNU4-41P, RNU4-48P, RNU4-59P, RNU4-60P, RNU4-64P, RNU4-73P, RNU4-86P, RNU4ATAC, RNU4ATAC18P, RNU4ATAC6P, RNU5A-1, RNU5A-8P, RNU5B-1, RNU5D-1, RNU5E-1, RNU5E-6P, RNU5F-1, RNU5F-2P, RNU6-1, RNU6-1010P,
RNU6-1013P, RNU6-1019P, RNU6-1025P, RNU6-1031P, RNU6-1044P, RNU6-1055P, RNU6-1057P, RNU6-1067P, RNU6-1068P, RNU6-107P, RNU6-1084P, RNU6-1088P, RNU6-10P, RNU6-1102P, RNU6-1105P, RNU6-1106P, RNU6-1110P, RNU6-1116P, RNU6-112P, RNU6-1131P, RNU6-1155P, RNU6-1175P, RNU6-117P, RNU6-1191P, RNU6-1208P,
RNU6-1213P, RNU6-1236P, RNU6-1276P, RNU6-1290P, RNU6-1291P, RNU6-1301P, RNU6-1309P, RNU6-1333P, RNU6-1337P, RNU6-171P, RNU6-175P, RNU6-178P, RNU6-180P, RNU6-189P, RNU6-190P, RNU6-2, RNU6-20P, RNU6-215P, RNU6-225P, RNU6-237P, RNU6-251P, RNU6-285P, RNU6-287P, RNU6-293P, RNU6-313P,
RNU6-316P, RNU6-317P, RNU6-323P, RNU6-369P, RNU6-371P, RNU6-377P, RNU6-378P, RNU6-380P, RNU6-391P, RNU6-406P, RNU6-410P, RNU6-411P, RNU6-430P, RNU6-433P, RNU6-450P, RNU6-466P, RNU6-485P, RNU6-55P, RNU6-562P, RNU6-563P, RNU6-564P, RNU6-575P, RNU6-592P, RNU6-596P, RNU6-599P,
RNU6-611P, RNU6-615P, RNU6-628P, RNU6-645P, RNU6-665P, RNU6-678P, RNU6-693P, RNU6-694P, RNU6-696P, RNU6-7, RNU6-706P, RNU6-709P, RNU6-725P, RNU6-728P, RNU6-745P, RNU6-756P, RNU6-793P, RNU6-798P, RNU6-8, RNU6-813P, RNU6-821P, RNU6-826P, RNU6-828P, RNU6-859P, RNU6-862P,
RNU6-863P, RNU6-869P, RNU6-874P, RNU6-878P, RNU6-880P, RNU6-881P, RNU6-883P, RNU6-9, RNU6-919P, RNU6-927P, RNU6-92P, RNU6-930P, RNU6-951P, RNU6-953P, RNU6-987P, RNU6-992P, RNU6-993P, RNU6-999P, RNU6ATAC, RNU6ATAC11P, RNU6ATAC19P, RNU6ATAC32P, RNU6ATAC38P, RNU7-1, RNU7-140P,
RNU7-14P, RNU7-165P, RNU7-182P, RNU7-183P, RNU7-188P, RNU7-194P, RNU7-195P, RNU7-27P, RNU7-30P, RNU7-4P, RNU7-54P, RNU7-70P, RNU7-74P, RNU7-75P, RNVU1-1, RNVU1-14, RNVU1-15, RNVU1-18, RNVU1-19, RNVU1-2, RNVU1-21, RNVU1-22, RNVU1-24, RNVU1-26, RNVU1-27,
RNVU1-28, RNVU1-2A, RNVU1-3, RNVU1-31, RNVU1-34, RNVU1-4, RNVU1-6, RNVU1-7, RNY1, RNY1P14, RNY1P6, RNY1P8, RNY3P1, RNY3P11, RNY3P16, RNY3P9, RNY4, RNY4P10, RO60, ROBO1, ROBO2, ROBO3, ROCK1, ROCK1P1, ROCK2,
ROGDI, ROM1, ROMO1, ROPN1L, ROR1, ROR1-AS1, ROR2, RORA, RORA-AS1, RORC, ROS1, ROSSALIND, RP1, RP2, RP9, RP9P, RPA1, RPA2, RPA3, RPAIN, RPAP1, RPAP2, RPAP3, RPE, RPE65,
RPF1, RPF2, RPGR, RPGRIP1, RPGRIP1L, RPH3AL, RPIA, RPL10, RPL10A, RPL10AP6, RPL10P15, RPL10P17, RPL11, RPL12, RPL12P3, RPL13, RPL13A, RPL13P5, RPL14, RPL14P1, RPL14P3, RPL15, RPL17, RPL17-C18orf32, RPL17P15,
RPL17P19, RPL17P4, RPL18, RPL18A, RPL19, RPL19P14, RPL21, RPL21P119, RPL21P123, RPL21P19, RPL21P24, RPL21P25, RPL21P42, RPL21P43, RPL21P7, RPL21P8, RPL21P96, RPL22, RPL22L1, RPL22P19, RPL23, RPL23A, RPL23AP10, RPL23AP18, RPL23AP21,
RPL23AP36, RPL23AP5, RPL23AP51, RPL23AP7, RPL23AP77, RPL23AP79, RPL23AP8, RPL23AP82, RPL24, RPL26, RPL26L1, RPL26L1-AS1, RPL26P22, RPL26P29, RPL26P8, RPL27, RPL27A, RPL28, RPL29, RPL29P1, RPL3, RPL30, RPL31, RPL31P11, RPL31P24,
RPL31P38, RPL31P43, RPL31P62, RPL31P8, RPL32, RPL32P18, RPL32P27, RPL32P3, RPL34, RPL34-DT, RPL34P1, RPL34P18, RPL34P22, RPL34P7, RPL35, RPL35A, RPL35AP17, RPL35AP26, RPL35P3, RPL36, RPL36A, RPL36A-HNRNPH2, RPL36AL, RPL36AP21, RPL36AP27,
RPL36AP34, RPL36P10, RPL37, RPL37A, RPL37A-DT, RPL37AP4, RPL37AP9, RPL37P9, RPL38, RPL39, RPL39L, RPL39P28, RPL3P4, RPL4, RPL41, RPL4P1, RPL4P4, RPL4P5, RPL4P6, RPL5, RPL5P7, RPL6, RPL6P1, RPL7, RPL7A,
RPL7AP20, RPL7AP26, RPL7AP47, RPL7AP8, RPL7L1, RPL7L1P12, RPL7L1P8, RPL7P28, RPL7P29, RPL7P30, RPL7P44, RPL8, RPL9, RPL9P14, RPL9P16, RPL9P20, RPLP0, RPLP0P12, RPLP0P2, RPLP0P7, RPLP1, RPLP2, RPN1, RPN2, RPP14,
RPP21, RPP25L, RPP30, RPP38, RPP38-DT, RPP40, RPPH1, RPRD1A, RPRD1B, RPRD2, RPRM, RPS10, RPS10-NUDT3, RPS10P13, RPS10P5, RPS11, RPS12, RPS13, RPS13P8, RPS14, RPS14P1, RPS14P6, RPS15, RPS15A, RPS15P2,
RPS16, RPS16P2, RPS17, RPS17P6, RPS18, RPS18P1, RPS18P12, RPS18P3, RPS18P7, RPS19, RPS19BP1, RPS2, RPS20, RPS20P17, RPS20P23, RPS20P28, RPS21, RPS21-DT, RPS23, RPS23P5, RPS23P9, RPS24, RPS25, RPS25P7, RPS26,
RPS26P4, RPS27, RPS27A, RPS27AP4, RPS27AP6, RPS27L, RPS27P26, RPS27P27, RPS28, RPS29, RPS29P23, RPS2P37, RPS2P46, RPS2P6, RPS3, RPS3A, RPS3AP12, RPS3AP5, RPS4X, RPS4XP12, RPS4XP16, RPS4XP3, RPS4Y1, RPS5, RPS6,
RPS6KA1, RPS6KA2, RPS6KA3, RPS6KA4, RPS6KA5, RPS6KB1, RPS6KB2, RPS6KC1, RPS6KL1, RPS6P10, RPS6P25, RPS7, RPS7P1, RPS7P9, RPS8, RPS9, RPSA, RPSAP18, RPSAP31, RPSAP40, RPSAP65, RPSAP71, RPTOR, RPUSD1, RPUSD2,
RPUSD3, RPUSD4, RRAGA, RRAGAP1, RRAGB, RRAGC, RRAGC-DT, RRAS, RRAS2, RRBP1, RREB1, RRM1, RRM2, RRM2B, RRN3, RRN3P1, RRP1, RRP12, RRP15, RRP1B, RRP36, RRP7A, RRP8, RRP9, RRS1,
RRS1-DT, RSAD1, RSAD2, RSBN1, RSBN1L, RSF1, RSKR, RSL1D1, RSL24D1, RSPH1, RSPH1-DT, RSPH14, RSPH3, RSPRY1, RSRC1, RSRC2, RSRP1, RSU1, RTBDN-AS1, RTCA, RTCB, RTEL1, RTEL1-TNFRSF6B, RTF1, RTF2,
RTKN, RTKN2, RTL10, RTL6, RTL8A, RTL8B, RTL9, RTN1, RTN2, RTN4, RTN4IP1, RTN4R, RTN4RL1, RTN4RL2, RTP1, RTP3, RTRAF, RTTN, RUBCN, RUBCNL, RUFY1, RUFY2, RUFY3, RUFY4, RUMY1,
RUMY2, RUNDC1, RUNDC3A, RUNDC3B, RUNX1T1, RUNX2, RUNX3, RUSC1, RUSC1-AS1, RUSC2, RUSF1, RUSF1-DT, RUVBL1, RUVBL1-AS1, RUVBL2, RWDD1, RWDD2A, RWDD2B, RWDD3, RWDD3-DT, RWDD4, RXFP3, RXFP4, RXRA, RXRB,
RXRG, RXYLT1, RXYLT1-AS1, RYK, RYR1, RYR2, RYR3, S100A1, S100A10, S100A11, S100A12, S100A13, S100A14, S100A16, S100A2, S100A3, S100A4, S100A5, S100A6, S100A7A, S100A8, S100A9, S100P, S100PBP, S100Z,
S1PR2, S1PR3, S1PR4, S1PR5, SAA1, SAA2, SAA2-SAA4, SAA4, SAAL1, SAC3D1, SACK1A, SACK1A-AS1, SACK1B, SACK1D, SACK1E, SACK1F, SACK1G, SACK1H, SACM1L, SAE1, SAFB, SAFB2, SALL1, SALL2, SALL4,
SALL4P5, SAMD10, SAMD11, SAMD12, SAMD13, SAMD14, SAMD15, SAMD3, SAMD4A, SAMD4B, SAMD5, SAMD8, SAMHD1, SAMM50, SAMTOR, SANBR, SAP130, SAP18, SAP25, SAP30, SAP30-DT, SAP30BP, SAP30BP-AS1, SAP30L, SAP30L-AS1,
SAPCD1, SAPCD2, SAR1A, SAR1B, SARAF, SARDH, SARM1, SARNP, SARS1, SARS2, SART1, SART3, SASH1, SASS6, SAT1, SAT1-DT, SAT2, SATB1, SATB2, SATL1, SAV1, SAXO1, SAXO2, SAXO4, SAXO5,
SAXO6, SAYSD1, SBDS, SBDSP1, SBF1, SBF2, SBF2-AS1, SBK1, SBNO1, SBNO1-AS1, SBNO2, SBSN, SBSPON, SC5D, SCAANT1, SCAF1, SCAF11, SCAF4, SCAF8, SCAI, SCAMP1, SCAMP1-AS1, SCAMP2, SCAMP3, SCAMP4,
SCAMP5, SCAND1, SCAND3, SCAND3-AS1, SCAP, SCAPER, SCARA3, SCARA5, SCARB1, SCARB2, SCARNA13, SCARNA16, SCARNA17, SCARNA2, SCARNA4, SCAT1, SCAT2, SCAT8, SCCPDH, SCD, SCEL, SCFD1, SCFD2, SCG2, SCG3,
SCG5, SCGB2B2, SCGB3A1, SCGN, SCHIP1, SCIN, SCIRT, SCLT1, SCLY, SCMH1, SCMH1-DT, SCML1, SCML2, SCML4, SCN11A, SCN1B, SCN2A, SCN3A, SCN3B, SCN4A, SCN4B, SCN5A, SCN7A, SCN8A, SCN9A,
SCNN1A, SCNN1B, SCNN1D, SCNN1G, SCO1, SCO2, SCOC, SCP2, SCP2D1, SCPEP1, SCRIB, SCRN2, SCRN3, SCRT1, SCTR-AS1, SCUBE1, SCUBE1-AS1, SCUBE2, SCYL1, SCYL2, SCYL3, SDAD1, SDAD1P1, SDC1, SDC2,
SDC3, SDC4, SDCBP, SDCBP2, SDCBP2-AS1, SDCCAG8, SDE2, SDF2, SDF2L1, SDF4, SDHA, SDHAF1, SDHAF2, SDHAF3, SDHAF4, SDHAP1, SDHAP2, SDHAP3, SDHAP4, SDHB, SDHC, SDHD, SDK1, SDK1-AS1, SDK2,
SDR16C5, SDR39U1, SDR42E1, SDR42E2, SDR9C7, SDSL, SEBOX, SEC11A, SEC11C, SEC13, SEC14L1, SEC14L2, SEC14L3, SEC14L4, SEC14L5, SEC16A, SEC1P, SEC22A, SEC22B, SEC22C, SEC23A, SEC23A-AS1, SEC23B, SEC23IP, SEC24A,
SEC24B, SEC24B-AS1, SEC24C, SEC24D, SEC31A, SEC31B, SEC61A1, SEC61A2, SEC61B, SEC61G, SEC61G-DT, SEC62, SEC63, SECISBP2, SECISBP2L, SECTM1, SEH1L, SEL1L, SEL1L2, SEL1L3, SELENBP1, SELENOF, SELENOH, SELENOI, SELENOK,
SELENOM, SELENOO, SELENOOLP, SELENOP, SELENOS, SELENOT, SELENOV, SELENOW, SELL, SEM1, SEMA3A, SEMA3B, SEMA3C, SEMA3D, SEMA3E, SEMA3F, SEMA3G, SEMA4A, SEMA4B, SEMA4C, SEMA4D, SEMA4F, SEMA4G, SEMA5A, SEMA5B,
SEMA6A, SEMA6A-AS1, SEMA6B, SEMA6C, SEMA7A, SEMG1, SENP1, SENP2, SENP3, SENP5, SENP6, SENP7, SENP8, SEPHS1, SEPHS2, SEPSECS, SEPTIN1, SEPTIN10, SEPTIN11, SEPTIN12, SEPTIN2, SEPTIN4, SEPTIN4-AS1, SEPTIN5, SEPTIN7,
SEPTIN7-DT, SEPTIN7P1, SEPTIN7P13, SEPTIN7P2, SEPTIN8, SEPTIN9, SEPTIN9-DT, SERAC1, SERBP1, SERF2, SERGEF, SERHL, SERHL2, SERINC1, SERINC2, SERINC3, SERINC4, SERINC5, SERP1, SERPINA1, SERPINA10, SERPINA11, SERPINA12, SERPINA13P, SERPINA3,
SERPINA4, SERPINA5, SERPINA6, SERPINA7, SERPINB1, SERPINB11, SERPINB5, SERPINB6, SERPINB7, SERPINB8, SERPINB9, SERPINC1, SERPINE1, SERPINE2, SERPINF1, SERPINF2, SERPING1, SERPINH1, SERPINI1, SERTAD1, SERTAD2, SERTAD3, SERTAD3-AS1, SERTAD4, SESN1,
SESN2, SESN3, SESTD1, SET, SETBP1, SETBP1-DT, SETD1A, SETD1B, SETD2, SETD3, SETD4, SETD5, SETD6, SETD9, SETDB1, SETDB2, SETMAR, SETX, SEZ6, SEZ6L, SEZ6L2, SF1, SF3A1, SF3A2, SF3A3,
SF3B1, SF3B2, SF3B3, SF3B4, SF3B5, SF3B6, SFI1, SFMBT1, SFMBT2, SFN, SFPQ, SFR1, SFRP1, SFRP4, SFRP5, SFSWAP, SFT2D1, SFT2D2, SFT2D3, SFTA2, SFTPD, SFXN1, SFXN2, SFXN3, SFXN4,
SFXN4P1, SFXN5, SGCA, SGCB, SGCD, SGCE, SGK1, SGK2, SGK3, SGMS1, SGMS2, SGO1, SGO2, SGPL1, SGPP1, SGPP2, SGSH, SGSM1, SGSM2, SGSM3, SGTA, SH2B1, SH2B2, SH2B3, SH2D2A,
SH2D3A, SH2D3C, SH2D4A, SH2D5, SH2D6, SH2D7, SH3BGR, SH3BGRL2, SH3BGRL3, SH3BP1, SH3BP2, SH3BP4, SH3BP5, SH3BP5L, SH3D19, SH3GL1, SH3GL2, SH3GL3, SH3GLB1, SH3GLB2, SH3KBP1, SH3PXD2A, SH3PXD2A-AS1, SH3PXD2B, SH3RF1,
SH3RF2, SH3TC1, SH3TC2, SH3TC2-DT, SH3YL1, SHANK1, SHANK2, SHANK2-AS3, SHARPIN, SHB, SHBG, SHC1, SHC2, SHC4, SHCBP1, SHD, SHE, SHF, SHFL, SHH, SHISA4, SHISA5, SHISA6, SHISA7, SHKBP1,
SHLD1, SHLD2, SHLD3, SHMT1, SHMT2, SHOC1, SHOC2, SHOX2, SHPK, SHPRH, SHQ1, SHROOM1, SHROOM3, SHROOM4, SHTN1, SIAE, SIAH1, SIAH2, SIDT1, SIDT2, SIGIRR, SIGLEC15, SIGLECL1, SIGMAR1, SIK2,
SIK3, SIKE1, SIL1, SIM2, SIMC1, SIN3A, SIN3B, SINHCAF, SIPA1, SIPA1L1, SIPA1L1-AS1, SIPA1L2, SIPA1L3, SIRAL1, SIRAL2, SIRPA, SIRPB1, SIRPG-AS1, SIRT1, SIRT2, SIRT3, SIRT4, SIRT5, SIRT6, SIRT7,
SIVA1, SIX1, SIX4, SIX5, SKA1, SKA2, SKA3, SKAP1, SKAP2, SKI, SKIC2, SKIC3, SKIC8, SKIDA1, SKIL, SKOR1, SKOR1-AS1, SKP1, SKP1P4, SKP2, SLA, SLAIN2, SLAMF8, SLBP, SLC10A1,
SLC10A3, SLC10A7, SLC11A1, SLC11A2, SLC12A1, SLC12A2, SLC12A2-DT, SLC12A3, SLC12A4, SLC12A5, SLC12A5-AS1, SLC12A6, SLC12A7, SLC12A8, SLC12A9, SLC12A9-AS1, SLC13A2, SLC13A3, SLC13A5, SLC14A1, SLC14A2, SLC15A1, SLC15A2, SLC15A3, SLC15A4,
SLC16A1, SLC16A10, SLC16A12, SLC16A13, SLC16A14, SLC16A2, SLC16A3, SLC16A4, SLC16A5, SLC16A6, SLC16A7, SLC16A9, SLC17A1, SLC17A2, SLC17A3, SLC17A4, SLC17A5, SLC17A6, SLC17A7, SLC17A8, SLC17A9, SLC18A1, SLC18B1, SLC19A1, SLC19A2,
SLC19A3, SLC1A1, SLC1A2, SLC1A2-AS1, SLC1A3, SLC1A4, SLC1A5, SLC1A7, SLC20A1, SLC20A2, SLC22A1, SLC22A10, SLC22A11, SLC22A12, SLC22A16, SLC22A17, SLC22A23, SLC22A25, SLC22A3, SLC22A31, SLC22A4, SLC22A5, SLC22A7, SLC22A8, SLC22A9,
SLC23A1, SLC23A2, SLC23A3, SLC24A1, SLC24A3, SLC25A1, SLC25A10, SLC25A11, SLC25A12, SLC25A13, SLC25A14, SLC25A15, SLC25A16, SLC25A17, SLC25A18, SLC25A19, SLC25A20, SLC25A22, SLC25A23, SLC25A24, SLC25A25, SLC25A26, SLC25A27, SLC25A28, SLC25A29,
SLC25A3, SLC25A30, SLC25A32, SLC25A33, SLC25A34, SLC25A35, SLC25A36, SLC25A37, SLC25A38, SLC25A39, SLC25A4, SLC25A40, SLC25A42, SLC25A43, SLC25A44, SLC25A45, SLC25A46, SLC25A47, SLC25A48, SLC25A5, SLC25A5-AS1, SLC25A51, SLC25A53, SLC25A6, SLC26A1,
SLC26A11, SLC26A2, SLC26A3, SLC26A5, SLC26A6, SLC26A7, SLC26A9, SLC27A1, SLC27A2, SLC27A3, SLC27A4, SLC27A5, SLC27A6, SLC28A1, SLC28A2, SLC28A2-AS1, SLC28A3, SLC28A3-AS1, SLC29A1, SLC29A2, SLC29A3, SLC2A1, SLC2A1-DT, SLC2A10, SLC2A11,
SLC2A13, SLC2A14, SLC2A2, SLC2A3, SLC2A4, SLC2A4RG, SLC2A6, SLC2A7, SLC2A8, SLC2A9, SLC2A9-AS1, SLC30A1, SLC30A10, SLC30A2, SLC30A4, SLC30A5, SLC30A6, SLC30A6-DT, SLC30A7, SLC30A9, SLC31A1, SLC31A2, SLC33A1, SLC33A2, SLC34A1,
SLC34A2, SLC34A3, SLC35A1, SLC35A2, SLC35A3, SLC35A4, SLC35A5, SLC35B1, SLC35B2, SLC35B3, SLC35B4, SLC35C1, SLC35D1, SLC35D2, SLC35D4, SLC35E1, SLC35E2B, SLC35E3, SLC35E4, SLC35F1, SLC35F2, SLC35F3, SLC35F5, SLC35G1, SLC35G2,
SLC35G4, SLC35H1, SLC36A1, SLC36A4, SLC37A1, SLC37A2, SLC37A3, SLC37A4, SLC38A1, SLC38A10, SLC38A11, SLC38A12, SLC38A2, SLC38A2-AS1, SLC38A3, SLC38A4, SLC38A4-AS1, SLC38A5, SLC38A6, SLC38A7, SLC38A8, SLC38A9, SLC39A1, SLC39A11, SLC39A13,
SLC39A13-AS1, SLC39A14, SLC39A3, SLC39A4, SLC39A5, SLC39A6, SLC39A7, SLC39A8, SLC39A9, SLC3A1, SLC3A2, SLC40A1, SLC41A1, SLC41A2, SLC41A3, SLC41A3-AS1, SLC43A1, SLC43A2, SLC43A3, SLC44A1, SLC44A2, SLC44A3, SLC44A3-AS1, SLC44A4, SLC45A3,
SLC45A4, SLC46A1, SLC46A3, SLC47A1, SLC47A2, SLC48A1, SLC49A3, SLC49A4, SLC4A1, SLC4A11, SLC4A1AP, SLC4A2, SLC4A3, SLC4A4, SLC4A5, SLC4A7, SLC4A8, SLC4A8-AS1, SLC4A9, SLC50A1, SLC51A, SLC51B, SLC52A2, SLC52A3, SLC5A1,
SLC5A10, SLC5A11, SLC5A12, SLC5A2, SLC5A3, SLC5A4, SLC5A4-AS1, SLC5A6, SLC5A9, SLC60A1, SLC60A2, SLC60A2-DT, SLC61A1, SLC66A1, SLC66A2, SLC66A3, SLC67A1, SLC67A1-AS, SLC67A2, SLC68A1, SLC6A11, SLC6A12, SLC6A13, SLC6A14, SLC6A15,
SLC6A19, SLC6A2, SLC6A20, SLC6A6, SLC6A8, SLC6A9, SLC71A1, SLC71A2, SLC71A3P, SLC75A1, SLC7A11, SLC7A13, SLC7A2, SLC7A5, SLC7A5P1, SLC7A6, SLC7A6OS, SLC7A7, SLC7A8, SLC7A9, SLC8A2, SLC8A3, SLC8B1, SLC9A1, SLC9A2,
SLC9A3-OT1, SLC9A4, SLC9A5, SLC9A6, SLC9A7, SLC9A8, SLC9B1, SLC9B2, SLC9D1, SLCO1B1, SLCO1B3, SLCO2A1, SLCO2B1, SLCO3A1, SLCO4A1, SLCO4A1-AS1, SLCO4C1, SLCO5A1, SLCO5A1-AS1, SLEAR, SLF1, SLF2, SLFN12, SLFN5, SLIRP,
SLIT1, SLIT3, SLITRK3, SLITRK6, SLK, SLMAP, SLN, SLPI, SLTM, SLU7, SLX4, SLX4IP, SLX9, SMAD1, SMAD2, SMAD3, SMAD3-AS1, SMAD4, SMAD5, SMAD6, SMAD7, SMAD9, SMAGP, SMAP1, SMAP2,
SMARCA1, SMARCA2, SMARCA4, SMARCA5, SMARCAD1, SMARCAD1-DT, SMARCAL1, SMARCC1, SMARCC2, SMARCD1, SMARCD2, SMARCD3, SMARCE1, SMARCE1P1, SMC2, SMC3, SMC4, SMC5, SMC6, SMCHD1, SMCO4, SMCR5, SMCR8, SMDT1, SMG1,
SMG1P1, SMG1P3, SMG1P5, SMG1P7, SMG5, SMG6, SMG7, SMG7-AS1, SMG8, SMG9, SMIM1, SMIM10L1, SMIM10L2B, SMIM12, SMIM13, SMIM14, SMIM14-DT, SMIM15, SMIM19, SMIM2-AS1, SMIM20, SMIM22, SMIM24, SMIM26, SMIM29,
SMIM29-AS1, SMIM3, SMIM30, SMIM31, SMIM33, SMIM35, SMIM36, SMIM43, SMIM5, SMIM7, SMIM9, SMLR1, SMNDC1, SMO, SMOC1, SMOX, SMPD1, SMPD2, SMPD3, SMPD4, SMPD4BP, SMPDL3A, SMPDL3B, SMS, SMTN,
SMU1, SMUG1, SMURF1, SMURF2, SMYD1, SMYD2, SMYD3, SMYD3-AS1, SMYD4, SMYD5, SNAI1, SNAI2, SNAI3, SNAI3-AS1, SNAP23, SNAP23P1, SNAP25, SNAP25-AS1, SNAP29, SNAP47, SNAP91, SNAPC1, SNAPC2, SNAPC3, SNAPC4,
SNAPC5, SNAPIN, SNCAIP, SNCAIP-AS3, SND1, SNED1, SNF8, SNHG1, SNHG10, SNHG11, SNHG12, SNHG15, SNHG16, SNHG17, SNHG18, SNHG19, SNHG20, SNHG21, SNHG25, SNHG26, SNHG28, SNHG29, SNHG3, SNHG31, SNHG32,
SNHG33, SNHG4, SNHG5, SNHG7, SNHG8, SNIP1, SNORA1, SNORA10, SNORA11G, SNORA13, SNORA14B, SNORA16A, SNORA17A, SNORA17B, SNORA21, SNORA24, SNORA24B, SNORA26, SNORA3B, SNORA44, SNORA47, SNORA48, SNORA50C, SNORA55, SNORA57,
SNORA60, SNORA64, SNORA66, SNORA71D, SNORA71E, SNORA73A, SNORA74B, SNORA74C-1, SNORA77B, SNORA78, SNORA7A, SNORA8, SNORA80B, SNORA80D, SNORC, SNORD10, SNORD101, SNORD104, SNORD105, SNORD110, SNORD114-21, SNORD114-28, SNORD115-13, SNORD116-5, SNORD118,
SNORD121B, SNORD12C, SNORD13, SNORD13P3, SNORD15A, SNORD16, SNORD18A, SNORD19, SNORD1C, SNORD2, SNORD25, SNORD26, SNORD27, SNORD37, SNORD38A, SNORD38B, SNORD3J, SNORD42A, SNORD42B, SNORD43, SNORD45A, SNORD45C, SNORD46, SNORD48, SNORD4A,
SNORD4B, SNORD51, SNORD54, SNORD55, SNORD58B, SNORD59A, SNORD6, SNORD60, SNORD71, SNORD84, SNORD95, snoZ196, SNRK, SNRNP200, SNRNP25, SNRNP27, SNRNP35, SNRNP40, SNRNP48, SNRNP70, SNRPA, SNRPA1, SNRPA1-DT, SNRPB, SNRPB2,
SNRPC, SNRPD1, SNRPD2, SNRPD3, SNRPE, SNRPF, SNRPF-DT, SNRPG, SNRPN, SNTA1, SNTB1, SNTB1-AS2, SNTB2, SNTG1, SNTG2, SNU13, SNUPN, SNW1, SNX1, SNX10, SNX10-AS1, SNX11, SNX12, SNX13, SNX14,
SNX15, SNX16, SNX17, SNX18, SNX19, SNX2, SNX21, SNX22, SNX24, SNX25, SNX27, SNX29, SNX29P2, SNX3, SNX30, SNX30-DT, SNX31, SNX33, SNX4, SNX5, SNX6, SNX7, SNX8, SNX9, SOAT1,
SOAT2, SOBP, SOCS1, SOCS2, SOCS2-AS1, SOCS3, SOCS3-DT, SOCS4, SOCS5, SOCS6, SOCS7, SOD1, SOD1P2, SOD2, SOD2P1, SON, SORBS1, SORBS2, SORBS3, SORCS2, SORCS3, SORD, SORD2P, SORL1, SORL1-AS1,
SORT1, SOS1, SOS2, SOSTDC1, SOWAHA, SOWAHB, SOWAHC, SOWAHCP5, SOWAHD, SOX1-OT, SOX12, SOX13, SOX17, SOX2, SOX2-OT, SOX30, SOX5, SOX6, SOX8, SOX9, SOX9-AS1, SP1, SP100, SP110, SP140,
SP140L, SP2, SP3, SP4, SP5, SP6, SP7, SP8, SPA17, SPAAR, SPACA3, SPACA5, SPACA6, SPACA9, SPAG1, SPAG16, SPAG4, SPAG5, SPAG7, SPAG8, SPAG9, SPAM1, SPARC, SPART, SPART-AS1,
SPAST, SPATA1, SPATA13, SPATA17, SPATA18, SPATA2, SPATA20, SPATA24, SPATA2L, SPATA3, SPATA31G1, SPATA33, SPATA4, SPATA41, SPATA6, SPATA6L, SPATA7, SPATS2, SPATS2L, SPC24, SPC25, SPCS1, SPCS2, SPCS3, SPCS3-AS1,
SPDEF, SPDL1, SPECC1, SPECC1-DT, SPECC1L, SPECC1L-ADORA2A, SPECC1P2, SPEF1, SPEF2, SPEG, SPEN, SPEN-AS1, SPESP1, SPG11, SPG21, SPHK1, SPHK2, SPICE1, SPIDR, SPIN1, SPIN2B, SPIN3, SPIN4, SPINDOC, SPINK1
